# intracellular signal transduction

Organism: Mus musculus
Source: miEAA, miRPathDB GO Biological process mature

microRNAs (10):
mmu-miR-135a-5p, mmu-miR-135b-5p, mmu-miR-16-5p, mmu-miR-186-5p, mmu-miR-1a-3p, mmu-miR-206-3p, mmu-miR-3073a-3p, mmu-miR-466b-5p, mmu-miR-466c-5p, mmu-miR-466o-5p
